Puccinia graminis: curated Gene Ontology annotations
Source: UniProt-GOA
Evidence codes: ISS sequence or structural similarity

ATP hydrolysis activity (molecular function, GO:0016887)
- P50138 (Actin): enables, ISS
